# Suppressor T cell:Peripheral Blood

Organism: Homo sapiens
Source: Enrichr library CellMarker Augmented 2021
Set type: marker genes of a cell type
Resource: http://biocc.hrbmu.edu.cn/CellMarker/

Genes (103):
AIF1, ALOX5AP, AOAH, APOBR, ARHGAP25, ARHGAP30, ARHGAP9, BIN2, C11orf21, C1orf162, CCR2, CCR5, CD2, CD244, CD247, CD300A, CD300LF, CD3E, CD4, CD48, CD5, CD52, CD53, CD8A, CST7,
CTSS, CYTH4, CYTIP, DOK2, DPEP2, FCER1G, FCGR3A, FGR, GBP5, GIMAP1, GIMAP4, GIMAP5, GIMAP6, GIMAP7, GIMAP8, GMFG, GNLY, GPR65, GZMA, GZMB, GZMH, GZMK, HCK, HCST, HK3,
IKZF1, IL10RA, IL16, IL18RAP, IL2RG, ITGAL, ITGAM, ITGAX, ITGB2, JAML, LAPTM5, LCP2, LILRA1, LILRB2, LSP1, LST1, MNDA, MPEG1, MYO1F, MYO1G, NCF1, NCF1B, NCF1C, NCF4, NCKAP1L,
NKG7, PARVG, PIK3R5, PLEK, PRF1, PSTPIP1, PTPRC, RASAL3, RNASE6, S1PR4, SASH3, SELL, SELPLG, SIGLEC7, SIGLEC9, SLA, SNX20, TAGAP, TBX21, TIPE2, TLR8, TNFSF8, TRAF3IP3, TRBC1, TRGC2,
TYROBP, VNN2, WAS
